# carcinoma, squamous cell; head and neck neoplasms; neoplasm recurrence, local; neoplasms, second primary; squamous cell carcinoma

Organism: Homo sapiens
Source: Harmonizome dataset GAD Gene-Disease Associations
Set type: disease
Association: gene-disease associations curated from genetic association studies
Measurement: genetic association by data aggregation from genome-wide association and other genetic association studies

disease cluster belonging to disease group cancer (Genetic Association Database)

Genes (17):
- RGS2 (regulator of G protein signaling 2)
- RGS22 (regulator of G protein signaling 22)
- RGS20 (regulator of G protein signaling 20)
- RGS14 (regulator of G protein signaling 14)
- RGS5 (regulator of G protein signaling 5)
- RGS1 (regulator of G protein signaling 1)
- RGS9 (regulator of G protein signaling 9)
- RGS11 (regulator of G protein signaling 11)
- RGS3 (regulator of G protein signaling 3)
- RGS12 (regulator of G protein signaling 12)
- RGS7 (regulator of G protein signaling 7)
- RGS10 (regulator of G protein signaling 10)
- RGS13 (regulator of G protein signaling 13)
- RGS16 (regulator of G protein signaling 16)
- RGS8 (regulator of G protein signaling 8)
- RGS18 (regulator of G protein signaling 18)
- RGS4 (regulator of G protein signaling 4)
